Organism: Drosophila melanogaster
Source: Alliance of Genome Resources curated wild-type expression

Genes expressed here (1):
- Ddc (Dopa decarboxylase): (third instar larval stage, immunohistochemistry) PMID:9425141

Structure: dorso-lateral dopaminergic neuron
Dopaminergic neuron of the dorso-lateral cluster of the adult brain.
Identifier: FBbt:00005132
Synonyms: dorso-lateral dopamine neuron
Parent terms: is a adult dopaminergic neuron; part of adult brain
